Organism: Homo sapiens
Source: GenCC gene-disease validity submissions

Genes (1):
- PSTPIP1 (proline-serine-threonine phosphatase interacting protein 1): strong (autosomal dominant, Labcorp Genetics (formerly Invitae)) PMID:9212761 PMID:10729114; supportive (autosomal dominant, Orphanet); definitive (autosomal dominant, G2P) PMID:11971877; strong (autosomal dominant, PanelApp Australia) PMID:11971877 PMID:34047005

Disease: pyogenic arthritis-pyoderma gangrenosum-acne syndrome
Identifier: MONDO:0011462
